PMC6885781 F4
Homo sapiens, Enrichr library PFOCR Pathways 2023

Study: PMC6885781
Set type: genes read from a pathway figure of a published paper
Resource: https://pfocr.wikipathways.org/

Genes (21):
ANXA2 APOA1 APOB C3 FGA FGB FGG HBB HBB-BS HBB-BT HPX HRNR ITIH2 JUP PRDX2 SERPINA1 SERPINA1A SERPINA1B SERPINA1C SERPINA1D SERPINA1E
